# Whole Blood Female 20-29

Organism: Homo sapiens
Source: Enrichr library GTEx Tissues V8 2023
Set type: genes expressed above or below average in a tissue or tissue sample
Resource: https://gtexportal.org/home/

Up-regulated or higher (100):
ABTB1, ADAM8, ADGRE2, AGTRAP, ALOX5, ALPL, APOBEC3A, AQP9, ARHGDIB, ARL11, ARRB2, BIN2, C16orf54, CD1B, CD1E, CEACAM4, CKLF, CLEC4E, CSF2RB, CSF3R, CXCR2, CYTH4, DNTT, DOK3, DPEP2,
EVI2B, FCGR2A, FCGR3B, FGD3, FLOT2, FPR1, FRAT1, FRAT2, FUT7, GCA, GLT1D1, GMFG, GMIP, GPR141, GPSM3, HCK, HLA-C, HRH2, ICAM3, IFITM2, IGSF6, IL10RB, IL17RA, IL18RAP, IMPDH1,
JAK3, LILRA2, LILRA5, LIMD2, LPAR2, MMP25, MSRB1, MXD3, MYD88, MYO1F, NCF2, NCF4, NFAM1, NFE2, NLRC4, NLRP12, OLAH, P2RY13, PLXNC1, PTAFR, PTCRA, PYGL, R3HDM4, RAG1, RASGRP4,
REM2, RGS19, S1PR4, SELL, SELPLG, SHKBP1, SIGLEC14, SIGLEC5, SIRPB1, SIRPB2, SLC22A4, SMAP2, SORL1, SPI1, TIPE2, TLR5, TLR8, TNFRSF10C, TREM1, TREML2, TYROBP, VAV1, XPO6, ZDHHC18, ZNF467
